Gene set: ERBB2/3 -> EP300/ETS/ETV/SP1 Signaling
Species: Homo sapiens
Database: Enrichr library Elsevier Pathway Collection
Set type: genes taking part in a curated pathway
Resource: http://www.transgene.ru/disease-pathways/

Genes (28):
- MAP2K1 (mitogen-activated protein kinase kinase 1)
- SHC1 (SHC adaptor protein 1)
- PLCG1 (phospholipase C gamma 1)
- RASGRP1 (RAS guanyl releasing protein 1)
- MAPK3 (mitogen-activated protein kinase 3)
- MAPK1 (mitogen-activated protein kinase 1)
- ETV1 (ETS variant transcription factor 1)
- ERBB3 (erb-b2 receptor tyrosine kinase 3)
- EREG (epiregulin)
- EP300 (EP300 lysine acetyltransferase)
- RASGRF1 (Ras protein specific guanine nucleotide releasing factor 1)
- PDPK1 (3-phosphoinositide dependent protein kinase 1)
- RPS6KA5 (ribosomal protein S6 kinase A5)
- ITPR1 (inositol 1,4,5-trisphosphate receptor type 1)
- ETS1 (ETS proto-oncogene 1, transcription factor)
- NRG1 (neuregulin 1)
- SOS1 (SOS Ras/Rac guanine nucleotide exchange factor 1)
- NRG2 (neuregulin 2)
- MAP2K2 (mitogen-activated protein kinase kinase 2)
- ETS2 (ETS proto-oncogene 2, transcription factor)
- BTC (betacellulin)
- GRB2 (growth factor receptor bound protein 2)
- RPS6KA1 (ribosomal protein S6 kinase A1)
- RAF1 (Raf-1 proto-oncogene, serine/threonine kinase)
- HBEGF (heparin binding EGF like growth factor)
- SP1 (Sp1 transcription factor)
- ERBB2 (erb-b2 receptor tyrosine kinase 2)
- ETV4 (ETS variant transcription factor 4)
